Organism: Homo sapiens
Source: Enrichr library Rummagene signatures
Set type: gene sets mined from supplementary tables of open-access papers
Resource: https://rummagene.com/

Labelled down (72):
- TFRC (transferrin receptor)
- HMMR (hyaluronan mediated motility receptor)
- NPNT (nephronectin)
- G3BP1 (G3BP stress granule assembly factor 1)
- ZBTB6 (zinc finger and BTB domain containing 6)
- ANLN (anillin, actin binding protein)
- CHAF1A (chromatin assembly factor 1 subunit A)
- AURKA (aurora kinase A)
- FUS (FUS DNA/RNA binding protein)
- BRCA2 (BRCA2 DNA repair associated)
- SHCBP1 (SHC binding and spindle associated 1)
- ECT2 (epithelial cell transforming 2)
- CEP55 (centrosomal protein 55)
- MKI67 (marker of proliferation Ki-67)
- NCAPH (non-SMC condensin I complex subunit H)
- SPC25 (SPC25 component of NDC80 kinetochore complex)
- TOX4 (TOX high mobility group box family member 4)
- BUB1 (BUB1 mitotic checkpoint serine/threonine kinase)
- FBXO5 (F-box protein 5)
- KIF11 (kinesin family member 11)
- TTK (TTK protein kinase)
- CFL2 (cofilin 2)
- CDC20 (cell division cycle 20)
- TTC9B (tetratricopeptide repeat domain 9B)
- CCNB1 (cyclin B1)
- TCEAL3 (transcription elongation factor A like 3)
- ANKRD50 (ankyrin repeat domain 50)
- DEPDC1B (DEP domain containing 1B)
- FANCD2 (FA complementation group D2)
- FOXM1 (forkhead box M1)
- KIF14 (kinesin family member 14)
- NUP50 (nucleoporin 50)
- TOP2A (DNA topoisomerase II alpha)
- DCP2 (decapping mRNA 2)
- CDC6 (cell division cycle 6)
- FBXL20 (F-box and leucine rich repeat protein 20)
- CCNA2 (cyclin A2)
- DLGAP5 (DLG associated protein 5)
- ARHGAP11A (Rho GTPase activating protein 11A)
- CENPF (centromere protein F)
- RAD1 (RAD1 checkpoint DNA exonuclease)
- RRM2 (ribonucleotide reductase regulatory subunit M2)
- CDKN3 (cyclin dependent kinase inhibitor 3)
- PLK1 (polo like kinase 1)
- DIAPH3 (diaphanous related formin 3)
- GTSE1 (G2 and S-phase expressed 1)
- ACVR2B (activin A receptor type 2B)
- SACK1D (scaffolding CK1 anchoring protein D)
- SNX5 (sorting nexin 5)
- RAD54B (RAD54 homolog B)
- TNRC6A (trinucleotide repeat containing adaptor 6A)
- GALT (galactose-1-phosphate uridylyltransferase)
- GNAQ (G protein subunit alpha q)
- TCEAL5 (transcription elongation factor A like 5)
- CKAP2L (cytoskeleton associated protein 2L)
- SAMM50 (SAMM50 sorting and assembly machinery component)
- CALHM6 (calcium homeostasis modulator family member 6)
- POLE2 (DNA polymerase epsilon 2, accessory subunit)
- SCD (stearoyl-CoA desaturase)
- KIF20A (kinesin family member 20A)
- MYBL2 (MYB proto-oncogene like 2)
- MAP4K2 (mitogen-activated protein kinase kinase kinase kinase 2)
- CENPA (centromere protein A)
- PLK4 (polo like kinase 4)
- USP9X (ubiquitin specific peptidase 9 X-linked)
- HELLS (helicase, lymphoid specific)
- PCGF5 (polycomb group ring finger 5)
- LIN28B (lin-28 RNA binding posttranscriptional regulator B)
- ACACA (acetyl-CoA carboxylase alpha)
- DSCAM (DS cell adhesion molecule)
- FKBP5 (FKBP prolyl isomerase 5)
- KBTBD8 (kelch repeat and BTB domain containing 8)

Set: PMC10313934-mmc5.xlsx-ODONNELL TFRC TARGETS DN-Symbol
Study: PMC10313934
